Osteosclerosis
Homo sapiens, DisGeNET, all sources

UMLS: C0029464
Class: Disease or Syndrome

Score 0.3 or more (2):
- LTBP3 (latent transforming growth factor beta binding protein 3)
- TBCE (tubulin folding cofactor E)

Score 0.1 to 0.3 (39):
- TNFRSF11B (TNF receptor superfamily member 11b)
- SOST (sclerostin)
- CLCN7 (Cl-/H+ antiporter 7)
- FAM20C (FAM20C golgi associated secretory pathway kinase)
- DLX3 (distal-less homeobox 3)
- LRP5 (LDL receptor related protein 5)
- RUNX2 (RUNX family transcription factor 2)
- CTSK (cathepsin K)
- LRP4 (LDL receptor related protein 4)
- AGXT (alanine--glyoxylate aminotransferase)
- SCARB2 (scavenger receptor class B member 2)
- DMP1 (dentin matrix acidic phosphoprotein 1)
- SLC26A2 (solute carrier family 26 member 2)
- ELN (elastin)
- ERCC2 (ERCC excision repair 2, TFIIH core complex helicase subunit)
- ERCC3 (ERCC excision repair 3, TFIIH core complex helicase subunit)
- FLNA (filamin A)
- GBA1 (glucosylceramidase beta 1)
- GNAS (GNAS complex locus)
- GTF2E2 (general transcription factor IIE subunit 2)
- GTF2I (general transcription factor IIi)
- HSPG2 (heparan sulfate proteoglycan 2)
- LIMK1 (LIM domain kinase 1)
- MC4R (melanocortin 4 receptor)
- ENPP1 (ectonucleotide pyrophosphatase/phosphodiesterase 1)
- PTH1R (parathyroid hormone 1 receptor)
- RFC2 (replication factor C subunit 2)
- TBXAS1 (thromboxane A synthase 1)
- CLIP2 (CAP-Gly domain containing linker protein 2)
- WRN (WRN RecQ like helicase)
- RNF113A (ring finger protein 113A)
- BAZ1B (bromodomain adjacent to zinc finger domain 1B)
- GTF2IRD1 (GTF2I repeat domain containing 1)
- LPIN2 (lipin 2)
- TBL2 (transducin beta like 2)
- SLC29A3 (solute carrier family 29 member 3)
- FAM111A (FAM111 trypsin like peptidase A)
- MPLKIP (M-phase specific PLK1 interacting protein)
- GTF2H5 (general transcription factor IIH subunit 5)

Score below 0.1, mostly text-mined (41):
- TGFB1 (transforming growth factor beta 1)
- BGLAP (bone gamma-carboxyglutamate protein)
- BMP2 (bone morphogenetic protein 2)
- FGF23 (fibroblast growth factor 23)
- ABL1 (ABL proto-oncogene 1, non-receptor tyrosine kinase)
- ADRB1 (adrenoceptor beta 1)
- ADRB2 (adrenoceptor beta 2)
- ADRB3 (adrenoceptor beta 3)
- ALPL (alkaline phosphatase, biomineralization associated)
- AIRE (autoimmune regulator)
- COL1A1 (collagen type I alpha 1 chain)
- DMD (dystrophin)
- DVL1 (dishevelled segment polarity protein 1)
- EDN1 (endothelin 1)
- GH1 (growth hormone 1)
- GZMH (granzyme H)
- GZMB (granzyme B)
- IL4 (interleukin 4)
- IL11 (interleukin 11)
- JAK2 (Janus kinase 2)
- LEPR (leptin receptor)
- LRP6 (LDL receptor related protein 6)
- SMAD3 (SMAD family member 3)
- MPL (MPL proto-oncogene, thrombopoietin receptor)
- PCNA (proliferating cell nuclear antigen)
- PLCL1 (phospholipase C like 1 (inactive))
- MAPK1 (mitogen-activated protein kinase 1)
- MAPK3 (mitogen-activated protein kinase 3)
- PTH (parathyroid hormone)
- TPO (thyroid peroxidase)
- VDR (vitamin D receptor)
- VEGFA (vascular endothelial growth factor A)
- BEST1 (bestrophin 1)
- PLEKHM1 (pleckstrin homology and RUN domain containing M1)
- TCIRG1 (T cell immune regulator 1, ATPase H+ transporting V0 subunit a3)
- ATP6V0A2 (ATPase H+ transporting V0 subunit a2)
- LEMD3 (LEM domain containing 3)
- NOD2 (nucleotide binding oligomerization domain containing 2)
- ADO (2-aminoethanethiol dioxygenase)
- ANO5 (anoctamin 5)
- LINC01152 (long independently transcribed non-coding RNA 1152)
